Gene list: Birth weight 20022 raw
Species: Homo sapiens
Database: Enrichr library UK Biobank GWAS v1
Set type: genes mapped to variants associated with a trait
Resource: https://www.ukbiobank.ac.uk/tag/gwas/

Genes (108):
GALNT5, LIMS1, TET2, IAH1, JADE2, SESN1, CCND3, DLG4, SLC38A2, LCORL, LILRB3, HLA-B, MICA, MLXIPL, RIT1, ITPR2, IGF2BP3, PTCH1, ITM2A, PHF23, AMZ1, LEKR1, HMGA1, HHEX, LUZP1,
KLF5, ADRB1, TBX22, PLEKHA1, SNU13, STC2, GCLC, IGF2, WSB1, NT5C2, SREBF2, SLC2A4, L3MBTL3, NOC3L, COMMD7, HKDC1, CDKN1C, KREMEN1, ACVR1C, ADGRG6, IGFBP3, RABGAP1, PAH, ANGPT2, YAP1,
STPG2, ACTBL2, CCND2, BRWD3, GPSM1, CPA3, ESR1, SH2B3, CREBL2, MYL2, CDKAL1, EPB41L3, STK17A, PABPC4L, ANK1, HMGA2, MAFB, LHFPL2, KCNK7, ADCY5, ARHGEF40, JAG1, EDEM2, EBF1, LINC02912,
NPEPL1, TULP1, IGF1R, ZBTB7B, LINC03042, SLC6A2, HHIP, WT1, PLAC1, NMBR, RORA, LRRC4, HACL1, CCND1, ATAD5, ASCL2, H2BC6, SH3BGRL, PRR34, KLHL29, EPAS1, DLK1, PTPDC1, YKT6, PTPN11,
KLHL24, PJA1, TRIB1, MIER1, PNOC, ARHGAP21, DCST2, NR2F2
